# GOBP_POSITIVE_REGULATION_OF_CHROMOSOME_ORGANIZATION

Organism: Homo sapiens
Source: MSigDB 2026.2.Hs, GO biological process

positive regulation of chromosome organization

Members (98):
MYC, TNKS, PNKP, POT1, NAF1, CTNNB1, TCP1, WRAP53, MAPK15, MAD1L1, SLF2, SLF1, MACROH2A1, PRAP1, LIG4, HSP90AA1, ACTR8, CCT7, NCAPH, ATM, REDIC1, TERF2IP, TFPT, DHX36, TERF1,
MAPK1, NFRKB, CDK2, PKIB, FEN1, ATR, ERCC1, YY1, CCT3, SMC4, SLX4, NSMCE2, CCT6A, NEK7, PML, RAD21, TINF2, SLX1A, SHCBP1L, MAP3K4, RUVBL2, RAD50, SMC2, KLF4, SKA3,
C11orf98, CCT8, NCAPD2, INO80D, MAP2K7, TNKS2, NCAPG, NVL, TPR, FBXO4, BUB1, RTEL1, ACTL6A, SLX1B, MRE11, NABP2, PTGES3, DKC1, RUVBL1, HNRNPA1, HNRNPD, ACD, CCT5, CDK1, ATRX,
MAPK3, PPP1R10, KAT5, CCT2, GNL3, MAD2L1BP, NEK2, PARN, SIRT6, CCT4, INO80C, NUMA1, DDX11, PRKCQ, AURKB, SKA1, TERF2, SMC5, HNRNPA2B1, NBN, INO80, TAL1, MAPKAPK5

Exact source: GO:2001252
